protein heterooligomerization (GO:0051291)
Danio rerio, FishEnrichr library GO Biological Process 2018

Set type: genes annotated to a Gene Ontology biological process

Genes (17):
hbae4 hbba2 hbaa1 hbaa2 ba2 hbae5 cpsf6 hbbe2 hbba1 cbr4 hbbe3 hbae3 nudt21 p2rx3a si:ch211-5k11 farsa hbae1.1
